Organism: Macaca mulatta
Source: Gene Ontology annotations
Aspect: biological process
Evidence codes: IEA electronic annotation

Genes annotated directly (2):
- DSG2 (desmoglein 2): involved in, IEA
- IRX3 (iroquois homeobox 3): involved in, IEA

GO term: Purkinje myocyte development
The process whose specific outcome is the progression of a Purkinje myocyte over time, from its formation to the mature structure. The Purkinje myocyte (also known as cardiac Purkinje fiber) is part of the cardiac conduction system that receives signals from the bundle of His and innervates the ventricular cardiac muscle.
Identifier: GO:0003165
Synonyms: cardiac Purkinje fiber development
Parent terms: is a ventricular cardiac muscle tissue development; part of His-Purkinje system development
